PIRIQUALONE
Homo sapiens, Probes & Drugs

Targets (6):
- KMT2A (lysine methyltransferase 2A): biochemical pActivity 4.85
- MEN1 (menin 1): biochemical pActivity 4.85
- GRIA2 (glutamate ionotropic receptor AMPA type subunit 2): biochemical pActivity 6.34
- GRIA3 (glutamate ionotropic receptor AMPA type subunit 3): biochemical pActivity 6.34
- GRIA1 (glutamate ionotropic receptor AMPA type subunit 1): biochemical pActivity 6.34
- GRIA4 (glutamate ionotropic receptor AMPA type subunit 4): biochemical pActivity 6.34
